# IDD4 binding targets (part 1 of 2)

Organism: Arabidopsis thaliana
Source: Plant Cistrome DAP-seq (O'Malley et al. 2016)
Assay: DAP-seq on native, methylated leaf genomic DNA
Peaks: 12546
Target rule: peak summit from 1,000 bp upstream to 200 bp downstream of the gene start

Genes with a peak near their start (4656):
SOB3, AT1G33880, AT4G31270, WRKY36, AT2G28230, GLR2.4, HMG2, ADF9, PYL7, AT4G25845, AT5G63350, NOL, AT1G76670, AT2G46550, AT5G18590, TAT3, AT5G26617, AT4G00290, AT2G21510, AT2G40620, SGB1, ERF10, AT4G26340, LBD29, AT4G34419,
TRZ1, TLP3, AT5G44286, AT4G17215, AT5G43390, HAT14, AT3G24420, AGL102, AT5G24170, AT1G57720, AT5G14940, AT5G26220, DDL, AT4G27415, AT4G24110, ARA-2, AT2G03750, VSP2, AT1G28150, AT2G41090, ACT3, AT3G52230, LBD25, AT5G24390, AT3G06665,
MIR404, AT4G08878, GSTU24, AT5G07790, AT3G14380, AT1G03730, RNR2A, AT5G59530, AT4G37180, CEP3, AT5G38780, AT4G08780, CHX18, TGA1, LAP1, WRI1, XTH25, AT4G39790, AT4G12825, AT4G18630, scpl23, GGPS1, RPK1, CEV1, AGL104,
AT3G14060, AT3G10530, AT3G02670, FPF1, AT5G15390, AT3G13228, AT5G42765, AT1G11160, AT1G70990, AT4G26410, AT2G34610, AT5G64250, SEN1, GRP9, AT3G29000, AT5G60966, RLK, cwINV6, FLA17, AT1G13195, AT3G12915, UGT71C1, emb1381, AT5G57210, IMK2,
MIR395f, EPS1, AT1G33250, HTA10, AT5G02815, DES1, AT4G08260, AT5G12000, AT1G12990, AT1G49405, AT2G33845, AT5G57625, BGLU31, AT1G69900, AT2G35170, NSN1, emb2742, MYB49, AT1G50060, AT5G41740, AT3G16350, AT2G41590, AT1G17850, AT1G16930, UFD1,
CSI1, AT1G49730, ATMDAR2, AT5G11130, LCR41, AT3G42800, U2.2, FLS3, AT4G25600, AT1G47940, iqd2, AT3G06640, AT1G61795, TAFII59, AT5G51980, AT2G04690, AT2G18860, RPN10, AT3G01930, 4CL8, AT1G21920, PUP1, AT1G48530, AT3G15720, AT4G17718,
AT4G33970, ADF5, AT2G31920, AT5G64343, AT3G01870, AT2G42480, CRF1, AT1G06210, AT4G36120, AT5G47310, AT1G12890, GLU2, TAG1, AT1G51610, ROPGEF10, AT3G53740, AT5G39200, RAP2.10, AT3G02750, EXPB4, AT2G35859, TLP8, AT1G45229, RR10, CHUP1,
AT5G02940, AT2G19930, AT5G57123, AT1G16310, AT3G51120, AT1G53340, SEP2, ARF1, AT4G17440, AT1G19450, AT2G06420, AT4G25580, AT3G44140, AT1G53380, AT4G20420, AT1G28850, CHX12, AT1G80630, AT1G14549, AT1G67680, AT3G13000, OFP12, SYP111, AT5G42010, AAP3,
AT5G61670, GRF2, AT1G64255, AT2G05270, XI-I, SGR5, SOM, UNE11, SIRANBP, AT1G05577, AAE15, OBP1, DIP2, AT1G18950, CAMS1, AT5G19730, AT5G49850, AHA10, AT5G01720, MAG2, PIN4, AT4G10910, CBSX5, AT1G32930, AT5G02615,
PHB, FBA6, XEG113, AT1G28590, AT3G45940, RALFL4, AT3G04140, AT4G36850, TBL7, AT1G17147, BCAT-2, AT1G29030, PYL2, AT1G60110, AT3G17720, EHB1, U2AF35B, AT5G58300, AT1G54730, AT1G74460, AT1G30090, AT5G57640, AT5G61260, AT1G11655, AGF1,
AT5G18490, AT1G09980, AT1G75070, AT1G53790, AT5G26770, FOP1, GATL6, FCA, AT2G37660, AT2G28790, AT1G15490, AT2G18780, AT5G22270, AT4G27250, SFR2, AT3G56200, AT5G19729, CPL3, AT1G53210, AT3G48820, AT5G20640, AT4G37510, AT1G58602, AT4G22230, CYP71B34,
AT1G20430, AT2G21190, MIR864, AT5G42290, CYP86C3, POLGAMMA1, AT1G54410, AT5G46600, AT1G28740, AT2G42365, AT1G68330, AT4G30662, AT4G23770, AT4G16970, AT2G43470, AT5G66910, PMT6, WRKY54, ARF17, AAP8, FIP37, AT3G15830, SMO1-1, AT5G05840, AT1G60630,
ABCC2, AT4G34380, AT1G67720, GLP10, AT4G35070, PP5.2, AT2G44510, AT2G36520, AT2G43630, AT4G10420, AT5G53880, SD1-13, TOM2B, GPAT5, AT5G20180, AT1G67820, AT3G19680, AT4G04972, CYP93D1, AT4G21745, AT4G17430, TAT7, AT4G39550, PKP-BETA1, AT3G59020,
AT4G31290, CYCH;1, ACR12, AT5G53700, AT1G25275, AT1G21950, AT3G05425, AT1G47765, WRKY60, GLDH, AT3G45965, AT3G22970, APT1, AT4G15430, AT4G15620, AT3G26440, TRXF1, AT1G77600, AT3G58110, CES, AT3G20260, TOC159, CBR, ANL2, AT5G57785,
AT3G51700, AT2G30650, AT3G10470, MIF2, ARI16, FEY, AT1G19340, AT4G12820, AT5G18900, RSL2, ATH9, ELIP2, AT3G28370, AT1G66300, AT5G40540, AT3G06335, AT4G11690, TRIP-1, AT4G00200, AT5G19340, AT5G42720, TPR6, ABCG43, AT2G11462, AT1G33870,
AT2G22660, CHR8, NIK3, CRY2, AT2G44320, AT5G65620, AT5G53070, AT1G56145, PDLP1, AT5G35460, AT1G18770, AT2G37730, AT1G20520, AT5G45780, AT1G10350, SAUR36, FAO3, AT2G39240, GC2, AT3G55930, AT3G09540, XLG1, AT3G09590, LOG4, AT1G17360,
AT3G03280, AT4G11405, ABCF5, IPMI2, AT1G69790, AT5G64341, AT1G14390, AT2G02103, AT2G41730, PTR1, AT4G13970, KCO2, AT1G67950, AT1G27180, ABCG4, RCY1, ABCB14, AT4G33145, ARLA1A, AT5G38570, AT1G60770, DOF4.4, AT1G60095, AT5G59140, AT5G03020,
AT4G09520, AOX1C, LAS1, AT5G57820, AT3G11470, AT1G78172, IBS1, RL2, AT2G03770, FASS, AT5G49540, AT4G14530, AT3G29080, AT1G64210, AT1G49330, AT1G80570, MYB109, AT5G16030, VFB1, AT4G08028, AT4G12410, AT3G46600, DYW1, AT2G44060, AT5G37530,
AT4G35080, PLA-I{gamma}1, AT4G17830, MIR156c, HAOX2, AT1G47885, ATS3, EXPA8, PR-1-LIKE, AT5G46580, AT1G34520, ATUBC2-1, AT4G35200, LRP1, AT1G78895, AT3G07510, AT5G55045, AT4G21895, AT5G17795, ACDO1, CYP702A6, AT5G39895, AT5G06370, SPL5, AT3G61920,
AT5G19880, AT5G01030, AT3G63020, AT3G58270, PPI1, AT3G14160, MSRB5, AT4G27480, FAC1, AT2G26680, PMT1, PFA-DSP2, SUVH5, AT4G14815, AT5G39240, AT1G03660, AT4G15820, PMEPCRA, AT4G10160, AT1G16020, AT5G47610, AT2G22620, HB40, ISA1, ESC,
SWEET6, AT1G79770, AT1G31240, AUG2, AT4G37480, OPS, AT3G59350, AT3G49551, AT1G16270, AT3G08520, MYB21, PROT1, AT3G05260, UNG, AT1G73325, AT5G62610, AT3G07000, PIT1, ATG12A, AT4G02140, AT3G55573, AT1G27190, CTL2, AT2G33320, VAT1,
UGT78D2, AT3G18815, AT1G55260, TMT1, AT1G11770, CIPK26, IAR4, NAC046, AT5G39645, AT2G47890, AT1G26190, AT1G35490, AT4G35030, AT3G51540, NAC014, UBC12, AT1G75550, MIR171c, AT4G21930, RAB8C, AT1G53200, AT3G58900, AT4G34480, AT4G18440, SYP42,
BBM, AT5G65490, AT1G10320, BGAL5, RLP38, AT4G09760, AAE12, scpl20, AT1G33420, CYP81K2, LCR60, AT3G15760, AT1G05860, AT2G26882, AT1G70420, NUDX25, AT5G09225, AT4G39360, HTA2, AT3G62570, AT3G60075, AT4G31620, AT1G10586, AT5G06830, AT2G28690,
AT5G20670, P4H2, NF-YA10, AT5G43180, HB25, AT3G11180, AT4G30872, TSF, AT5G42250, AT3G42380, SAHH2, AT5G01150, UBC23, AT2G04420, ATG13, PP2-B15, IQD24, AT5G64552, RBL13, AT2G26940, AT1G44780, AT1G67520, PHB1, AT5G19875, CYP71B2,
LAC14, AT2G37050, AT3G02100, AT2G45850, ATCAD4, PHT1;7, AT4G07965, AT5G38360, AT3G45800, AT1G49010, AT4G14230, AT1G14250, AT3G45680, AT3G06660, AT1G53930, ACD32.1, AT2G47410, AT3G20270, GLR2.7, MYB67, AT1G78040, MYB78, BEH1, HSF A4A, AT1G63300,
PTI1-4, AT2G25890, PROPEP6, AT3G53830, AT5G05657, WRKY19, VAP27-2, SETH3, SYP73, AT4G35660, AT2G43760, AT3G27590, AT2G38890, AT2G22440, AT1G77200, AT1G05350, AT3G27809, AT1G44125, KUP9, AT1G56220, FDM3, AT1G08050, AT5G14120, AT3G11285, UGT85A1,
AT4G21170, AT5G66340, BCE2, MIR447b, AT1G18290, AT1G77780, AT3G14540, ATSDI1, AT1G20600, NUDT2, WRKY12, AT3G05936, DAL1, AT3G07260, CYP71B6, AT5G46850, XF1, AT2G44500, AT1G21080, AT5G65590, AT5G45190, AT3G61170, NUDT4, XIJ, AT4G23432,
APRR2, AT1G16740, AT3G54440, AT5G29054, AT3G30300, AGP10, AT3G60450, scpl38, AT5G46871, ADF7, AT4G36520, AT1G02816, AT3G05220, AT5G13240, AT5G05050, ABCA2, TEM1, AT4G15475, AT3G12965, AT1G66940, AT1G71000, AT5G43140, SYP124, AT5G01650, AT5G41640,
LBD1, LEW3, AT4G16270, CIPK9, AT3G53010, AT3G47510, AT2G15560, LYK3, AT4G08176, PID2, AT1G25400, AT3G25013, AT1G34350, ZFP3, AT3G29310, AT3G27320, AT1G66930, AT4G33040, COR413-PM2, FH8, HAB1, LURP1, AT1G68440, RCN1, ATDOF4.2,
RLP3, GUT2, AT1G42470, AT5G64130, AT1G77580, DAU1, AT1G28600, AT4G36230, UGT74E2, IDD12, AT2G42330, MIR166a, AT3G29430, LTP4, AT5G03204, PIRL3, AT4G15755, JR1, AT4G12830, AT4G01730, AT5G25040, AT3G03770, EXLA1, WRKY3, AT5G60022,
STP12, REV1, SETH2, AT4G27130, AT5G53850, GIP1, AT1G05650, AT1G54420, IQD27, AT3G29560, AT4G17240, AT1G28395, DSEL, AT5G58930, AT3G02242, LSH3, LOV1, AT2G16200, MUS81, AT4G11990, AT4G00070, AT2G18721, AT1G10310, AT1G17744, AT2G16586,
MEE29, AT3G48210, AT5G54400, PFD6, LST8-2, AT3G54100, PBS3, AT3G43490, LBD21, AT1G51970, AT5G07820, AT1G18335, AT4G25780, AT4G39780, AT5G54930, MPK14, AT5G04980, ERD14, AT5G62570, TUB4, SQD1, SNOR95, AT1G77100, AT1G59675, ZAC,
TKL, AT2G45990, GXMT1, CYP96A5, AT1G09890, AT1G73620, IQD25, AT5G23490, FLA18, AT4G01580, AT5G25170, eIF4E3, AT3G57780, CLE16, AT3G27884, AT5G11140, DPA, AT2G34020, AT2G44220, AT1G09157, TRM20, AT2G43990, AT1G62680, AT2G19802, NET4B,
AT3G29034, AT1G09260, AOX1B, SPL1, UCP5, AT5G05180, AT5G01160, SAMDC, AT4G27870, TRI, SIP1A, AT4G36370, iPGAM1, AT3G61700, AT3G07440, AT3G10680, ALP, GH9B13, AT1G47370, AT1G71015, AT3G12180, AT1G20470, AT1G80440, AT3G44510, AT2G25220,
AT2G28150, FTRA2, AT4G08250, MYC2, APL1, emb2394, GATA20, AT3G50090, MIR166g, AT2G37540, AT1G26590, KCR2, AT3G63003, CYP77A5P, AT1G65010, AT1G48180, AT4G16610, AT2G36360, VIM1, AT5G23340, PANB2, NAC038, AT2G23650, AT4G16380, FIP2,
AT2G36860, AT1G55615, AT4G25390, HK1, GID1B, CSD3, AT4G39900, AT3G01260, AT1G74070, AT5G44973, AT4G22740, AT4G26060, AT1G53860, CS26, RSH4, AT5G14650, AT5G22550, AK-HSDH II, AT3G10912, AT2G45030, NFU2, AT4G12690, OZF1, AT2G38300, AT1G47670,
AT4G19580, BPM3, OCT3, AT3G17830, RLP55, AT2G17630, EBS5, CH1, AT1G73550, AT2G03250, LNG2, RFI2, AT1G33050, CPK32, BOU, NCED5, AT1G53345, AT3G13229, GATL2, AT3G05180, OXS3, AT5G19070, SDN2, AT3G57950, ARO2,
AT4G00300, AT5G46780, AT5G41460, AT1G71080, AT3G05100, AT1G09170, AT1G51250, UMAMIT40, AT3G17350, AT5G49215, NAC097, AT4G36988, MIR169b, AT2G31730, AT5G42405, AT4G15160, AGL59, ABCB15, PYL11, AT5G57970, RIP2, AT3G27150, AT1G72620, AT1G10657, XBAT34,
AT1G60913, SGS3, NOV, GlcNAc1pUT2, AT1G52905, RABA2D, ACD6, KMS2, UBC3, AT3G58430, AT1G60240, AT2G18010, AT5G44345, AT1G51570, AT5G52840, SAG12, AT2G18720, AT2G37600, EML3, AT5G40847, TCP20, AT1G70280, AT1G21738, AT2G30695, mtLPD1,
PUM11, AT1G26920, AT1G14200, ABCC4, AT2G16520, WRKY25, ATAF1, BGLU17, AT1G50570, TPR1, AT5G03560, UFO, AT1G78830, HL, AT2G14247, CRR42, AT3G22620, AT3G23633, AT3G50751, AT5G67120, ATI1, POB1, AT5G48790, AT1G09200, AT4G14165,
MEE3, ENODL15, AT1G65500, AT1G50020, CID12, ETC2, EEL, AT1G77280, AT1G80530, AT3G19230, AT1G10717, AT1G68730, SBT3.5, AT5G11360, AT5G49530, AT2G21160, AT3G44940, ANAC087, AT5G25070, UGT72B3, XERICO, AT3G27880, AT1G78470, AT5G66810, AT3G20360,
AT2G43930, AT5G14890, AT1G04780, AT1G75400, AT5G39250, AT5G02680, AT1G71490, AT3G25950, AT4G36600, UMAMIT6, AT1G48200, AT3G29060, AT3G09585, ECT8, AT2G35470, scpl14, AT5G67290, AT1G60580, AT1G08220, BRX, AT4G38660, 5-FCL, AT4G12290, SEX1, AT1G50140,
PNP-A, FDM4, AT5G67411, AT5G63230, AT1G14240, ALDH12A1, AT5G05640, Phox2, AT2G24410, AT2G42020, SCRL18, AT2G24800, AT3G61678, CSLB03, FBA4, CRK42, RMA2, RLP57, AT1G75460, ZIFL1, CPI1, AT2G35090, AT3G54910, AT4G29090, RPT6A,
SAR3, ALDH3H1, AT3G44630, VHA-A, AT2G36290, bZIP23, AT5G19870, AT1G08180, AT3G14395, CIPK22, AT1G80831, AT2G28240, AT1G60680, AT1G16180, AT5G12950, MIR156g, AT1G13410, BIP3, RDUF2, EXO70H2, MES13, AT5G58100, AT4G29610, SOFL1, AIL7,
SNRK2-8, AT1G66490, AT1G03440, TPR10, AT5G37960, AT3G24640, RABC2A, NUP1, AT5G01740, PP2-A15, MGT6, PIP2A, MFDX1, AT4G14720, AT5G62350, TUB3, RTFL16, ANT, AT3G59640, NRPB8A, CYCP3;2, AT3G47020, WIP2, AT1G66880, AT3G04390,
AT1G36510, AT4G00895, RGF7, AT5G63180, AT2G17525, AT1G62870, BRI1, ENODL14, AT5G55370, AT5G44578, AT3G14067, AT1G33220, AT5G13845, SWEET9, SCPL13, WRKY42, CER3, AT3G29740, CYP76C6, AT5G47550, AT1G56230, PR5K, AT5G18510, EMB2816, AT1G02610,
EXO70B2, AT4G28800, OHP2, ATRPAC42, AT5G40100, SBE2.1, AT3G05640, AT1G25472, AT1G77500, MPI7, HCF153, CUC1, AT3G45580, NEK2, TBL30, AT1G54610, AT5G62830, AT1G30282, AT1G19460, AT5G47970, AT5G51030, MCCA, BGLU25, AT3G06130, HB-12,
AT3G25573, AT2G41770, AT2G37880, AT1G22065, ABI3, AT1G78730, Hop3, AT2G01210, AT1G33790, AT4G27595, CIPK18, AT5G55560, AT3G15940, AT5G25625, AT5G65040, AT4G10300, AT4G18375, AT5G02700, NAC032, NdhL, AT5G14790, APC8, BHLH100, MPPalpha, EME1B,
AT5G20610, MYB59, AT4G26020, AT3G46540, AT1G16480, AT2G24230, AT1G79030, AT3G54120, APD1, RPT2, AT1G44030, AT3G43110, HSF4, PHT1;2, RD28, UMAMIT33, AT1G25570, AT1G04500, AT5G17610, AT2G44670, MPK7, AT1G05170, AT3G01085, GA2, CRA1,
sks3, AT1G47780, AT1G71866, FRU, AT4G27657, AT4G28140, AT5G58110, AT1G47380, AT4G34975, CYCB2;1, BKI1, AT3G20850, PI4K GAMMA 7, AT1G27752, AT3G12370, AT1G47330, AT1G11560, AT3G52920, AT5G46720, DGK3, AT3G07450, AT5G23130, AT4G09110, AT1G04660, ATX1,
AT3G23860, AT1G21630, SUVH1, AT3G50880, GA20OX3, DIR1, AT4G39840, SPO11-2, AT1G57730, AT1G06980, EXO70D3, CYP76C3, AT4G23530, EMB2754, AT2G41990, AT4G17590, HWS, AT4G08869, BAM1, AT5G11000, SDH2-2, AT1G67340, AT3G23460, CYP709B2, AT2G14520,
AT1G53970, AT2G02840, DECOY, AT5G66985, AT1G70630, AT4G21260, AT2G38500, AT1G51120, THFS, AT3G10320, AT1G56100, GH9B18, AT3G09690, AT2G40430, AT5G66590, AT3G07055, AT3G11325, AT4G09950, PAB6, AT2G17350, AT3G28220, NAT12, AT2G36916, CYP76G1, AT5G49920,
AT1G24130, AT5G46940, AT3G01325, CID9, AT4G19670, AT4G13180, AT2G27800, TAC1, AT5G66580, AT2G42300, AT5G27340, AN3, AT5G16980, SIG2, AT3G22968, AT3G30841, AT5G66820, AT2G37980, TRM9, TRM34, AT2G34310, AT1G68568, AT5G42530, AT5G40340, AST56,
AT5G07040, AT1G01115, AT1G15430, TY1, ABCB12, AT3G01329, AT4G09560, AT4G30880, AT4G36560, PME2, AT1G15940, AT5G28830, AT5G64550, AT1G74570, AT1G48590, AT4G36700, AT5G12050, BRXL1, RLP40, AT5G37440, SPPL5, LBD42, PQL3, AT2G24950, CYN,
AT2G18670, ZAT11, AT3G22410, AT1G56020, CYP51G1, AT3G11415, TET3, AT2G24810, AT4G00700, AT2G23100, AT5G05480, AT5G25230, AT3G49051, AT1G62050, LEA18, AT5G46140, CYS2, AT3G21600, DWA3, AT1G06265, AT2G18420, XTH33, AT5G22310, AT4G01355, AT2G35384,
AT2G28120, AT3G45660, AT1G33910, ZFHD1, NRP1, NAC016, AT3G21620, AT2G48020, AT4G01280, AT3G59150, AT4G01400, AT4G22635, PP2-B1, AT3G22600, AT2G33200, DUF9, AAP6, AT1G63240, BAG7, AT1G50280, AT1G17970, AT4G31690, AT1G56400, AT1G72730, AT1G06200,
WOX12, AT5G45480, AT5G02640, ACS11, IRT2, AT3G07870, PGSIP5, UGT75B1, AT5G25990, AT4G31450, SMO2-1, AT1G31875, AT5G67488, AT2G18970, AT4G36635, AT4G00165, BIN2, AT5G38565, PMAT2, AT4G09750, GSNAP, AT5G52880, AT2G34480, AT1G12663, AT2G43480,
AT4G02830, AT1G15450, TDT, AT3G59765, JAZ12, ACR3, AT1G76510, AT4G08039, AT1G80250, AlaAT1, AT1G70950, AT4G28150, PAB7, AT2G45023, FAD8, AT5G41050, AT1G51580, RABA2c, AT5G64850, PRE1, FRO8, AT1G05575, PTL, AT4G10260, ALDH2B4,
CHR4, AT1G34300, SDG4, AT5G11475, BEN1, AT2G41312, EXO70C1, PRAF1, AT3G01760, AT3G01580, OZF2, AT2G35387, AT4G28430, MLP423, ATG18G, JAC1, APRL6, ATCSLA15, INT2, CBF1, NUDT12, AT1G67000, AT3G20180, AT3G09550, AT3G03270,
AT2G40120, DPL1, AT5G44150, AT1G02770, AT1G62970, AT3G44170, AT2G17710, ALPHA-SNAP2, AT1G58060, AT4G29780, MSI3, AT5G10570, ILL6, AT1G56700, SLP1, AT1G04330, AT5G20440, AT5G24880, AT3G07270, CSLC12, AT4G34180, HB6, AT3G58150, AT2G38800, AT4G35335,
PRA1.A2, LYK5, AT5G02530, VPS20.1, ORP1C, AAE7, TUB8, AT3G61560, AT1G14910, AT5G48657, AT1G08985, AT1G70960, AT5G26010, AT5G40910, AT5G11370, AT4G04750, AT5G49120, AT1G49938, CIPK15, AT4G25386, AT2G44770, AT5G44575, AT1G01170, RLP34, GRX4,
AT3G59455, ACHT3, IQD22, AT2G34985, PSRP2, QRT2, REF4, GTF2H2, AT1G23052, MYB1, AT1G12030, AT3G61898, OPT6, FUS9, VHA-A3, SMC6A, ATB' ALPHA, AT1G02890, bZIP4, AT1G03457, AT4G37445, AT3G57710, ABCG1, AT2G39360, AT4G26940,
AT4G26030, CXE17, AT5G50361, PAHX, AT3G50270, HB18, AT2G40460, AT2G26440, AT1G22200, PIN3, TBL10, NTL8, RALFL30, AT3G04250, AT1G32375, ERF13, CYP705A12, AMI1, AT2G36550, GATA29, AT2G31390, AT2G35382, AT5G57890, ATMYC1, AT5G51950,
NTL9, AT3G62330, DIN2, AT1G77520, AT2G03280, BTI3, AT4G11300, AT1G64890, AT1G22900, AT5G41630, TOM22-I, AT3G06125, UGT76E1, AT1G70581, AT2G42955, AT5G19540, KNAT2, AT1G31310, NGA2, AT1G16489, CYP71B32, HAM2, AT3G21945, AT4G14315, AT5G66600,
AT1G23580, ASL15, AT1G10850, AT4G09420, AT1G07200, HSFB4, AT3G60200, AT1G68220, AT1G22460, AT1G02740, QUA1, AT5G65685, AT1G19010, AT5G21950, AT2G02026, AT5G49180, APS2, AT1G71070, ARP5, AT4G29970, AT5G21060, AGO7, AT4G25280, AT5G25630, HST,
AT1G77750, AT4G16750, AT1G42430, AT1G56418, AT3G49810, SPI, AT1G06700, LGT5, RAS1, AT1G62370, DEG2, CAM8, AT2G20720, CRF3, AT5G09630, AT3G10120, AT1G11700, AT3G14860, AT2G01810, AT2G01220, MYBR1, ARPN, AT2G20740, SCRL5, AT2G30230,
UMAMIT8, AT2G45406, AT5G01230, AT1G76280, AT1G55200, SPR1, AT2G27389, AT3G52170, AT1G70640, AT2G05914, CSLC04, AT1G56242, RBP47C, AT4G35263, AT3G02820, AT2G44600, AT1G10000, AT5G18420, AT4G16640, GATA13, AT4G21970, AT5G53790, AT4G33160, SLD1, PIP1;5,
MIR398a, AT5G52180, AT2G44830, BZO2H3, RLP11, AT1G21960, UGT84A4, ZIP11, IAA13, CDL1, AT4G01410, CLE20, LAX2, CYP78A7, AT1G47317, WOX13, MEE8, CUC3, AT3G19515, CLPP4, AT5G22930, ACA8, MYB68, AT1G24430, SCRL10,
AT1G27213, CDSP32, AT5G52700, AT5G67130, FER3, AT1G77040, AT5G45590, AT3G55940, RAD54, AT5G08760, EC1.5, HAM1, RBP47C', CLE26, AT1G35710, AT1G05790, ECI1, AT3G52285, RRTF1, AT2G44250, BR6OX2, AT2G38544, AT1G32385, AT1G64820, AT3G17890,
AT3G20760, AT5G60400, AT5G53500, AT1G25390, AT1G65541, OASB, AT3G09505, AT3G26670, AT1G63880, AT5G04920, AT4G23030, BZS1, ATERDJ3B, EX1, DABB1, AT3G44718, AT3G13677, C/VIF2, AT2G30600, RAD9, RPL, AT4G18422, LBD32, AT2G02835, AT1G11550,
AT4G10265, AT3G52220, CYP79F2, AT3G03405, AT2G40630, AT5G15040, AT3G14240, AT2G36632, AT3G13226, AT1G75760, RABE1b, EDA1, AT1G30700, AT3G23690, AT2G23321, AT2G17050, AT4G05523, AT1G18460, AT3G61310, AT3G13686, AT1G18910, AT2G35155, J11, QUL1, AT1G72125,
AT5G40945, AT4G05230, SUB, AT5G57580, MYB37, TADA, RAN1, AT3G23300, MES1, AT3G24120, AT5G06130, AT3G09580, AT2G21010, AT5G48020, WRKY4, AT1G27040, AT2G24350, CYP710A4, AT1G02670, CYP77A4, BSH, CTR1, AT2G37362, TET14, TT8,
AT4G30990, AT1G66870, AT2G39710, AT5G42635, AT1G62660, AT4G35210, TRM12, AT5G56865, AAE16, TRM25, AT2G23900, AT2G46580, MBD13, AT1G49940, AT4G38560, AT5G54370, UGT76E12, AT3G13230, AT5G16200, AGP26, AT3G19540, AT1G63010, AT5G43066, MIR166b, AT5G02570,
AT2G03630, RTFL7, AT3G52302, AT2G18240, AT1G47740, AT3G04890, AT4G25400, CYP71B26, AT3G08640, ANK1, AT5G63490, AT1G25260, AT1G12760, AT1G14600, AT3G06880, MIR408, EDA30, C2, AT5G17760, AT1G60760, MEE66, mtLPD2, AT4G32870, AT3G49650, AT5G17140,
LPAT3, AT2G41800, AT2G22580, FLA12, AT1G29179, AT1G19880, LARP6a, AT1G51055, AT3G30460, AT5G44283, AT1G59885, AT5G45880, PLC2, AT4G25620, SYCO ARATH, MIR870, AT5G62460, RLP25, AT5G65440, PLT2, BAG3, AT4G15080, DHS1, AT5G67170, AT1G21835,
AT5G04760, AT2G41980, KCO5, SQN, AT3G26000, UBC7, AT5G05985, AT2G39750, AT2G43620, SHI, AT1G22230, AT4G21215, AT2G34730, ERL2, GH9B1, AT3G29070, AT4G37190, AT3G15080, NSH5, AT5G57170, PWP2, CB5-E, AT5G42770, AT1G12660, AT1G13240,
AT5G15270, STT3B, CHAT, DOGT1, AT5G27280, AT1G48360, AT4G29100, AT4G07990, AT2G30830, AT4G27900, AT2G09795, ASG5, AT2G29660, AT2G23690, PMEPCRF, AT1G65120, AT2G35605, AT3G27390, AT3G21570, AT1G63770, AT4G32110, AT1G78310, AT2G19240, MES7, ASD2,
IDL3, GID1A, AT1G24440, AT1G30350, LSM8, AT1G74470, AT1G71870, AT4G17850, AT3G63006, NAC004, AT3G58800, BPC1, FaTA, AT1G80870, GSTU16, AT3G07700, AT1G09880, AT2G44210, AT1G72340, VPS46.1, AT2G17150, ER, MYB48, NAC023, MES11,
AT3G47080, AT5G55670, GMI1, AT4G20810, AT1G01100, AT3G05190, AT1G61770, SCA3, AT3G42830, AT5G01210, AT5G09711, FAS4, AT5G37160, AT5G65660, AT3G04920, PUX1, AT2G36600, ATKRS-1, AT5G23850, AT1G26970, CLE12, AT1G12070, AT1G19930, EXPA20, GRI,
AT1G03010, AT1G66690, MEF3, TK1b, GLIP5, AT1G20310, MYB120, AT1G51890, AT5G28410, AT3G06950, WRKY62, OSH1, ASG1, AT3G20555, SRP2, AT1G64360, WNK2, AT1G01180, RLT2, AT2G24870, RHD1, AT2G32970, AT2G41890, ATMAP65-6, AT2G43640,
SPL8, ABCB17, AT3G25727, PBG1, YUC8, AT2G21390, AT5G18230, DWF4, AT1G28100, UGT84A3, ERDL6, AT3G12440, AT3G41761, AT3G03230, ABCB22, AT4G16530, TRM11, AT3G26235, CYP708A2, CIPK21, AT5G46840, AT2G31560, AT1G45170, AT1G36970, ATCSLA09,
ENGase85B, AT1G34580, AT4G29415, RPS28, GLYI7, AT5G28150, AT4G08345, GATA26, AT4G11400, AT5G13030, AT5G39471, AT5G15940, AT3G21465, HMGA, LOG6, AT5G44600, IQD3, PPL1, SARD1, AT1G28930, AT4G18660, AT1G79600, AT5G10130, CRF5, IDD2,
AT5G22850, AT5G50360, AT3G04700, AT4G39970, MES5, CRSH, WNK4, AT3G56210, AT1G12340, AT5G66860, ATCRT1, AT5G54375, AT4G17800, ROS4, ISU1, AT3G28040, INT4, MIR853, AT1G71690, AT4G04090, AT4G04630, AT1G33590, PAR1, AT2G03810, AT3G22220,
DGR1, AT5G65445, RLP56, AT5G49600, AT1G75370, AT1G02810, MAMI, emb2739, MTPA1, AT5G57860, AT5G50780, AT3G27970, AT5G02070, RLP7, PCNA2, AT1G57835, AT5G64490, BBX28, AT3G47540, NAC003, AT2G05360, AT4G38140, AT4G20840, MEE55, RTFL3,
AT2G25200, AT1G33110, BRU6, AT5G27300, CcdA, PHYB, ATPK7, NF-YA6, CYP86A1, AT2G19940, AT1G29780, AT1G12180, BON1, SOT7, PGSIP3, AIF1, AT3G60710, AT4G03827, CHR38, AT3G48060, AT4G14780, AT3G15300, AT5G23610, AT3G19235, AT5G62360,
DNF, AT5G26731, AT5G58750, AT5G37740, AT4G22750, NAC052, AT4G00130, AT2G24600, SDHAF2, GOS12, AUD1, AT4G02325, AT5G20820, RD19, AT3G54730, AT5G21080, AT3G13480, AT5G22560, AT5G49470, AT5G56369, AT2G34030, RLP23, CRF2, PFK6, STN8,
PLC4, LLG1, AT5G28824, MAP70-1, PGLCT, AT4G33180, AT2G46420, AT5G57730, AT4G30800, AT1G57613, AT5G35737, SHB1, MYB36, OCT2, AT1G03103, HMGB6, VIP1, SCO2, NTMC2T6.1, LBD40, AT3G47010, BSMT1, AT3G26750, CYP94B3, AT4G24204,
ERD2B, bZIP58, CYP715A1, AT1G76210, MHX, AT5G16286, AT2G31740, MEE18, AT1G14205, GRF8, AT2G04400, AT4G21910, AT1G48040, QWRF4, AT3G08630, PUB18, AT4G14272, ACD1-LIKE, ATSAC1B, MYB79, NAC075, AT5G12460, ROP1, RTFL17, AT5G38378,
AT5G16285, AT1G77420, AT1G48540, AT1G30680, AT1G79510, PKp3, AT4G33840, AT5G44020, AT4G35670, MEE39, AT5G18840, HB53, AT2G33735, AT5G38340, AT2G46662, MAP70-4, AT5G02080, AT1G22160, AT5G40090, AT5G43670, AT3G18410, AT1G74580, PAP9, AT5G55210, UNE7,
NATA1, ACS2, AT4G29000, AT1G68820, AT1G22810, AT1G45180, PRMT10, AT2G07687, AIRP2, RCAR1, G-TMT, WOX4, AT5G01200, AT3G29305, AT2G01920, PME44, AT5G35405, UGT76E11, AT2G30766, RIC3, AT1G34570, NRPB5, BLH8, AT3G08636, ADC2,
AT4G16550, AT5G49110, AT3G53070, DFC, AT5G62440, AT3G13224, AT4G03140, TPPE, FLS5, AT3G44430, AT5G18220, AT1G72820, AT1G72720, GSTU25, AT4G14276, NRPB3, BGAL14, AT2G29670, AT5G60840, AT2G35390, KT2, AT5G60060, AT5G56390, AT5G59960, WEB1,
AT4G22360, AT4G04340, TSD2, ULP1D, AT3G17265, AT1G20940, AT5G05110, RAB28, PTAC9, LOG2, AT2G18969, emb1129, ATCS, GRP23, CRK12, NDL2, AT2G03010, DXR, AT5G59020, CYP706A1, AT1G68340, AT2G17442, AT2G25070, TRM28, TAA1,
TBL32, MIR170, AT3G13223, AT4G40011, KNATM, IDD7, AT5G11650, RTFL19, AT3G46050, HVA22A, RABA1b, AT1G28750, AT5G61610, DOF2, RABH1d, AT2G35850, AT5G06380, CBL1, EXLB1, 4CL1, AT2G25690, AT2G42930, PAT1, AT1G68250, MKK4

Family: C2H2
Product: indeterminate(ID)-domain 4
GEO sample: GSM1925241
